Organism: Drosophila melanogaster
Source: singleCellBase
Tissue: Eye

Markers, PMID 32431014 (10):
CG1368, disco, disco-r, fd96Cb, GstD9, hth, Lim1, Sp1, TfAP-2, unc-4

Cell type: A1 cells, Eye
Papers: Identification of genomic enhancers through spatial integration of single-cell transcriptomics and epigenomics
